# NONHSAG014231

Organism: Homo sapiens
Source: miEAA, NPInter mature

microRNAs (6):
- hsa-miR-152-3p
- hsa-miR-34a-3p
- hsa-miR-34c-5p
- hsa-miR-409-5p
- hsa-miR-449a
- hsa-miR-449b-3p
